Set: PMC10273753-12920 2023 1570 MOESM1 ESM.docx-0-HNF1A HNF1A
Species: Homo sapiens
Database: Enrichr library Rummagene transcription factors
Study: PMC10273753
Set type: gene sets mined from supplementary tables of open-access papers
Resource: https://rummagene.com/

Genes (69):
HOXB13, HRAS, HSD17B4, HSD3B1, HSD3B2, HSP90AA1, HSP90AA4P, HSPA4, ICOSLG, ID3, IDH1, IDH2, IFNGR1, IGF1, IGF1R, IGF2, IGF2R, IKBKE, IKZF1, IL10, IL7R, INHA, INHBA, INPP4A, INPP4B,
INSR, IRF2, IRF4, IRS2, JAK1, JAK2, JAK3, JMJD1C, JUN, KDM5C, KDM6A, KDR, KEAP1, KIAA1549, KIF1B, KIF5B, KIT, KLF6, KLHL6, KMT2A, KMT2B, KMT2C, KMT2D, KMT5A, KNSTRN,
KRAS, LAMA2, LATS1, LATS2, LHCGR, LIFR, LIG4, LRP1B, LRRK1, LRRK2, LTK, LYN, LZTR1, MALT1, MAP2K1, MAP2K2, MAP2K4, MAP3K1, NFKBIA
